Disease: dilated cardiomyopathy 2E
Species: Homo sapiens
Database: Rat Genome Database disease ontology annotations
Description: A dilated cardiomyopathy that is characterized by neonatal or early childhood onset of dilated cardiomyopathy, with rapid progression to cardiac failure and death unless patients undergo cardiac transplantation and that has material basis in homozygous or compound heterozygous mutation in the JPH2 gene on chromosome 20q13.
Identifier: DOID:0081161
Synonyms: CMD2E
Parent terms: is a autosomal recessive disease; is a dilated cardiomyopathy
Evidence codes: IAGP association of genotype and phenotype

Genes annotated directly (1):
- JPH2 (junctophilin 2): IAGP from ClinVar; IAGP from OMIM; IAGP from ClinVar PMID:22584458; 1 more
